# actin filament network formation

Organism: Drosophila melanogaster
Source: Gene Ontology annotations
Aspect: biological process
Evidence codes: IBA biological aspect of ancestor; IMP mutant phenotype

The assembly of a network of actin filaments; actin filaments on different axes and with differing orientations are crosslinked together to form a mesh of filaments.

Genes annotated directly (2):
- Fim (Fimbrin): involved in, IBA
- spir (spire): involved in, IMP PMID:24089467; IBA

Identifier: GO:0051639
Synonyms: actin gel biosynthesis; actin gel formation
Parent terms: is a actin filament organization
